CBY2 (Homo sapiens): relations recorded in curated interaction databases

CBY2 interacts with ACTN1 (IntAct/BioGRID) [PMID 25416956]; AIMP2 (IntAct/BioGRID) [PMID 32296183]; AIRIM (IntAct/BioGRID) [PMID 25416956, 32296183]; ARHGEF40 (IntAct/BioGRID) [PMID 25416956]; ARMC7 (IntAct/BioGRID) [PMID 25416956, 27107012]; BEX3 (IntAct/BioGRID) [PMID 32296183]; BRPF3 (BioGRID) [PMID 31753913]; BTN2A1 (HPRD) [PMID 16189514]; C19orf44 (IntAct/BioGRID) [PMID 25416956, 32296183]; CCDC146 (IntAct/BioGRID) [PMID 25416956, 32296183]; CCDC185 (IntAct/BioGRID) [PMID 32296183]; CCDC187 (BioGRID) [PMID 32296183]; CCDC198 (IntAct/BioGRID) [PMID 25416956]; CCDC57 (IntAct/BioGRID) [PMID 32296183]; CCHCR1 (IntAct/BioGRID) [PMID 27107012, 32296183]; CCNG1 (IntAct/BioGRID) [PMID 25416956]; CDC23 (IntAct/BioGRID) [PMID 25416956]; CDC37 (IntAct/BioGRID) [PMID 32296183]; CDK18 (IntAct/BioGRID) [PMID 32296183]; CDK2 (IntAct/BioGRID) [PMID 27107012]; CEP44 (IntAct/BioGRID/HPRD) [PMID 16189514, 25416956]; CEP55 (IntAct/BioGRID) [PMID 32296183]; CEP57L1 (IntAct/BioGRID) [PMID 25416956]; CEP95 (IntAct/BioGRID) [PMID 25416956]; CHCHD3 (IntAct/BioGRID) [PMID 25416956].
CBY2 interacts with CHIC2 (IntAct/BioGRID) [PMID 25416956]; CIBAR1 (IntAct/BioGRID) [PMID 32296183]; CKS1B (IntAct/BioGRID) [PMID 25416956, 32296183]; CNNM3 (IntAct/BioGRID) [PMID 25416956, 32296183]; CTNNAL1 (IntAct/BioGRID) [PMID 25416956, 28514442, 33961781]; CYTH4 (IntAct/BioGRID) [PMID 32296183]; DGCR6 (BioGRID) [PMID 24722188]; DTNB (IntAct/BioGRID) [PMID 32296183]; DUSP14 (IntAct/BioGRID) [PMID 25416956]; DZIP1L (IntAct/BioGRID) [PMID 25416956, 27107012, 32296183]; EFCAB3 (IntAct/BioGRID) [PMID 32296183]; EIF4E2 (IntAct/BioGRID) [PMID 25416956]; ELOA (IntAct/BioGRID) [PMID 25416956]; ENKD1 (IntAct/BioGRID) [PMID 25416956, 32296183]; ERC1 (IntAct/BioGRID) [PMID 28514442, 33961781]; FAM161A (IntAct/BioGRID) [PMID 25416956, 27107012, 32296183]; FANCG (IntAct/BioGRID) [PMID 27107012]; FARS2 (IntAct/BioGRID) [PMID 32296183]; FBXO17 (IntAct/BioGRID) [PMID 32296183]; FHIT (BioGRID) [PMID 33961781]; FRS3 (IntAct/BioGRID) [PMID 25416956]; GADD45A (IntAct/BioGRID) [PMID 27107012]; GADD45GIP1 (IntAct/BioGRID) [PMID 32296183]; GCC2 (BioGRID) [PMID 33961781]; GOLGA2 (IntAct/BioGRID) [PMID 27107012].
CBY2 interacts with GOLGA6A (IntAct/BioGRID) [PMID 32296183]; GOLGA6L2 (IntAct/BioGRID) [PMID 25416956]; GRAP2 (IntAct/BioGRID) [PMID 27107012]; HAUS1 (IntAct/BioGRID) [PMID 25416956]; HSF2BP (IntAct/BioGRID) [PMID 32296183]; ING5 (IntAct/BioGRID) [PMID 32296183]; ISCU (IntAct/BioGRID) [PMID 32296183]; KAT14 (IntAct/BioGRID) [PMID 28514442, 33961781]; KIAA0408 (IntAct/BioGRID) [PMID 32296183]; KIF11 (IntAct/BioGRID) [PMID 28514442, 33961781]; KIFC3 (IntAct/BioGRID) [PMID 25416956, 32296183]; KLC3 (IntAct/BioGRID) [PMID 25416956]; LATS1 (IntAct/BioGRID) [PMID 25416956]; LENG1 (IntAct/BioGRID) [PMID 25416956]; LMO1 (IntAct/BioGRID) [PMID 25416956, 27107012]; LMO2 (IntAct/BioGRID) [PMID 25416956]; LMO3 (IntAct/BioGRID) [PMID 25416956, 27107012]; LNX1 (IntAct/BioGRID) [PMID 27107012, 32296183]; MBIP (IntAct/BioGRID) [PMID 28514442, 33961781]; MCRS1 (IntAct/BioGRID) [PMID 32296183]; MED28 (IntAct/BioGRID) [PMID 25416956, 32296183]; METTL17 (IntAct/BioGRID) [PMID 25416956, 26871637, 29892012]; MLH1 (IntAct/BioGRID) [PMID 21516116, 25416956, 25910212, 27107012, 29892012, 31515488 and 1 more]; MMAB (IntAct/BioGRID) [PMID 25416956, 25910212]; MOS (IntAct/BioGRID) [PMID 25416956, 32296183].
CBY2 interacts with NDUFA5 (IntAct/BioGRID) [PMID 27107012]; NEK6 (IntAct/BioGRID) [PMID 32296183]; NINL (IntAct/BioGRID) [PMID 16189514]; NME7 (IntAct/BioGRID) [PMID 32296183]; NTAQ1 (IntAct/BioGRID) [PMID 27107012, 32296183]; OIP5 (IntAct/BioGRID) [PMID 32296183]; PID1 (IntAct/BioGRID) [PMID 25416956]; PIN1 (IntAct/BioGRID) [PMID 25416956, 32296183]; PLEKHN1 (IntAct/BioGRID) [PMID 25416956, 32296183]; POLR1C (IntAct/BioGRID) [PMID 27107012, 32296183]; POTEI (BioGRID) [PMID 33961781]; PPFIA3 (IntAct/BioGRID) [PMID 32296183]; PPP1R13B (IntAct/BioGRID) [PMID 32296183]; PPP1R18 (IntAct/BioGRID) [PMID 25416956]; PRPF18 (IntAct/BioGRID) [PMID 32296183]; PRPF31 (IntAct/BioGRID) [PMID 27107012]; RBCK1 (HPRD) [PMID 16189514]; RCOR3 (IntAct/BioGRID) [PMID 32296183]; RNF6 (BioGRID) [PMID 26871637]; RPL9 (IntAct/BioGRID) [PMID 25416956]; RPL9P7 (IntAct/BioGRID) [PMID 25416956]; RPL9P8 (IntAct/BioGRID) [PMID 25416956]; RTP5 (IntAct/BioGRID) [PMID 25416956]; RUNDC3A (BioGRID) [PMID 33961781]; RUNX1T1 (IntAct/BioGRID) [PMID 25416956, 32296183].
CBY2 interacts with SAPCD2 (IntAct/BioGRID) [PMID 28514442, 33961781]; SCNM1 (IntAct/BioGRID) [PMID 25416956, 27107012, 32296183]; SDCBP (IntAct/BioGRID) [PMID 27107012]; SH3RF2 (IntAct/BioGRID) [PMID 25416956]; SNAPC5 (IntAct/BioGRID) [PMID 32296183]; SSX3 (IntAct/BioGRID) [PMID 32296183]; SYCE1 (IntAct/BioGRID) [PMID 25416956, 27107012, 32296183]; SYT17 (IntAct/BioGRID) [PMID 32296183]; TACC3 (IntAct/BioGRID) [PMID 28514442, 33961781]; TCEA2 (IntAct/BioGRID) [PMID 32296183]; TCEANC (IntAct/BioGRID) [PMID 25416956, 32296183]; TCHP (IntAct/BioGRID) [PMID 32296183]; TEX11 (IntAct/BioGRID) [PMID 25416956, 32296183]; TRIM42 (IntAct/BioGRID) [PMID 25416956]; TRIML2 (IntAct/BioGRID) [PMID 32296183]; TSC2 (BioGRID) [PMID 24722188]; TSGA10 (IntAct/BioGRID) [PMID 25416956]; TSGA10IP (IntAct/BioGRID) [PMID 32296183]; TUBGCP4 (BioGRID) [PMID 16189514]; TXK (IntAct/BioGRID) [PMID 32296183]; TXLNA (IntAct/BioGRID) [PMID 25416956, 32296183]; TXLNB (IntAct/BioGRID) [PMID 25416956]; USHBP1 (IntAct/BioGRID) [PMID 32296183]; YEATS2 (IntAct/BioGRID) [PMID 28514442, 33961781]; ZC2HC1C (IntAct/BioGRID) [PMID 25416956].
CBY2 interacts with ZFYVE26 (IntAct/BioGRID) [PMID 32296183]; ZMAT2 (IntAct/BioGRID) [PMID 25416956]; ZNF250 (IntAct/BioGRID) [PMID 32296183]; ZNF417 (IntAct/BioGRID) [PMID 32296183]; ZNF564 (IntAct/BioGRID) [PMID 25416956, 32296183]; ZNF572 (IntAct/BioGRID) [PMID 32296183]; ZNF581 (IntAct/BioGRID) [PMID 25416956, 32296183]; ZNF655 (IntAct/BioGRID) [PMID 25416956, 31515488]; ZNF688 (BioGRID) [PMID 26871637]; ZNF764 (IntAct/BioGRID) [PMID 32296183]; ZNF785 (IntAct/BioGRID) [PMID 26871637, 32296183]; ZZZ3 (IntAct/BioGRID) [PMID 28514442, 33961781].